GO term: filopodium assembly
Species: Homo sapiens
Database: Gene Ontology annotations
Description: The assembly of a filopodium, a thin, stiff protrusion extended by the leading edge of a motile cell such as a crawling fibroblast or amoeba, or an axonal growth cone.
Identifier: GO:0046847
Parent terms: is a plasma membrane bounded cell projection assembly
Aspect: biological process
Evidence codes: IBA biological aspect of ancestor; IDA direct assay; IEA electronic annotation; IMP mutant phenotype; ISS sequence or structural similarity

Genes annotated directly (15):
- FMNL3 (formin like 3): involved in, IDA PMID:24223803
- FGD1 (FYVE, RhoGEF and PH domain containing 1): involved in, IDA PMID:8969170; IBA
- BAIAP2 (BAR/IMD domain containing adaptor protein 2): involved in, IMP PMID:41133935
- SRGAP2 (SLIT-ROBO Rho GTPase activating protein 2): involved in, IDA PMID:22559944
- VSTM5 (V-set and transmembrane domain containing 5): involved in, ISS; IBA; IEA
- RAB17 (RAB17, member RAS oncogene family): involved in, ISS; IEA
- FGD3 (FYVE, RhoGEF and PH domain containing 3): involved in, ISS; IBA
- S1PR2 (sphingosine-1-phosphate receptor 2): involved in, IMP (happens during sphingosine-1-phosphate receptor signaling pathway) PMID:23106337
- FGD2 (FYVE, RhoGEF and PH domain containing 2): involved in, ISS; IBA
- SPEF1 (sperm flagellar and cilia associated 1): involved in, IMP PMID:31473225
- EZR (ezrin): involved in, IMP (happens during sphingosine-1-phosphate receptor signaling pathway) PMID:23106337
- SPATA13 (spermatogenesis associated 13): involved in, IMP PMID:17145773; IMP PMID:17599059; IBA; IEA
- PPP1R9B (protein phosphatase 1 regulatory subunit 9B): involved in, IMP PMID:19151759
- FGD4 (FYVE, RhoGEF and PH domain containing 4): involved in, ISS; IBA
- ARHGEF4 (Rho guanine nucleotide exchange factor 4): involved in, IMP PMID:17599059; IEA

Genes annotated directly: involved in, ISS (4):
- DNM3 (dynamin 3)
- FGD6 (FYVE, RhoGEF and PH domain containing 6)
- FGD5 (FYVE, RhoGEF and PH domain containing 5)
- AGRN (agrin)
